Set: H3118
Species: Homo sapiens
Database: Enrichr library DepMap CRISPR GeneDependency CellLines 2023
Set type: genes whose CRISPR knockout reduces the fitness of a cancer cell line
Resource: https://depmap.org/

Genes (553):
WDR26, NIPBL, DDA1, DERL2, JAK1, CEP135, AUP1, RRAS2, COG2, KRTAP10-9, UFL1, ATP23, MED16, H3-3B, MRPL54, MED24, EXT2, COX19, FIMP1, GOSR1, NARS2, TRMT6, WAPL, LENG8, UCHL5,
SEC62, MTFMT, RPS10, RTKN2, RSF1, CACYBP, MCMBP, SFTA2, SUMO2, SINHCAF, NDUFA10, BCAR1, NDUFA8, HORMAD1, PRDM10, MRE11, PTTG2, ZC3H3, CCNC, OTUD5, UAP1, PIGP, WWTR1, CRIPT, JUNB,
ARID1A, HK2, PHF12, PAPPA, CIRSR, PAXIP1, SRC, SYNCRIP, CDK6, CRK, TM2D1, PTTG1, RBMS1, KRTAP9-3, AURKAIP1, SPRR1B, NFE2L3, SPTSSA, ODF2L, EXTL3, RTRAF, ZNF281, VPS52, ZFP36L1, NUCKS1,
BRK1, PTMS, PSENEN, SUB1, KIFBP, TP63, CXXC1, UBC, PIK3R4, RAPGEFL1, CNOT11, EPC2, LARP1, EMC4, EXOC4, ASH1L, METRNL, CPD, VMA21, MPRIP, ALG8, ATAD5, PARS2, TACC3, MTF1,
NDUFB1, TEN1, NCKAP1, DCLK3, FAAP20, STT3A, SLC19A2, HSPA13, CLCC1, KIF22, ARF1, CD2BP2, TSEN34, GLMN, ALKBH1, LARP7, SMIM3, UBE2V1, ALG6, TAS2R10, PRR3, AZGP1, SMARCA4, BRD1, NCKAP5L,
CPAMD8, TDRKH, MAML1, RCN2, AKIRIN1, CSTPP1, ITGAV, PNKP, RPL35A, KRABD5, SMARCC2, SCAF11, DNAJC2, TEX101, APC, RPL6, RTN4IP1, DEFB129, ALG5, TPRKB, ARID2, ZNF273, HSP90AB1, TNRC18, CTDNEP1,
KDM2B, ATXN10, ZDHHC18, RARS2, TGFBR1, PPP6C, EIF1AY, ZNF69, UBR5, LEMD2, MED15, PPT2, SLIRP, EML4, RFESD, MRPL58, MAEA, P3H1, WARS2, TMEM167A, ZNF684, CKS2, DPY30, WDR70, REPS1,
CWC25, METTL17, WAC, POT1, TSLIG3B, MGAT1, MARK2, HEXIM1, RHOG, SPANXN3, MPIG6B, MAPK1, INTS10, RPS6KB1, MYO9B, GAB2, RBM15, CSDE1, SOS1, KCNE3, SLC44A3, PRKRIP1, STX4, DOLPP1, RPL13A,
SLC39A10, DOLK, RARG, KLHDC8A, NR2C2AP, PC, ZNF148, RCOR1, BET1, STT3B, EDC4, SEPHS2, PRCC, FAM120A, RAB10, TFG, SACK1D, CEP43, RGS13, STAG1, ARMC5, NSMCE4A, MRPS18B, DIAPH3, PCNX3,
LCE1F, SPAG5, WDR36, ZFP36L2, PDS5A, BOLA3, SMAD6, MRPS7, KIF14, CC2D1B, USF2, PDCL3, RAC3, SNRNP48, TWF1, CMIP, NSMCE2, TMEM92, INTS13, MRPS31, PXN, ZMYND8, LRRC1, AHDC1, RPL36A,
KLF5, RNASEK, HYAL4, EIF4ENIF1, TLN1, PKN2, CA5A, NEK1, XPO6, PSTK, NSMCE1, SLC35B2, RUNX3, LPGAT1, DLGAP5, PDZD9, EPC1, CAMLG, VTI1B, DAP, ASH2L, LARS2, RBM12, MIX23, ADAM10,
USP32, ORC3, ADNP, PRKAR1A, MRPL18, MRPL16, VEZT, UQCR11, ITPK1, RPL21, ZBTB7A, MRPS26, RAB21, EGFR, RPSA, CUL2, LRRC37B, TUBB4B, FAM91A1, BOD1L1, ILK, PDCL, TSC1, SEPSECS, CIT,
DDX50, KAT7, PTCD1, TAF4, MEAF6, ADAT2, CBFB, C1D, RPS2, SNTA1, GAS2L2, VEZF1, FAAP24, WASHC3, LAGE3, TFAP4, MAST2, CACNG1, EHMT2, MRPL40, TXNRD1, VCL, RAPGEF1, IMMT, DUXA,
ATP5MC1, PDZD4, RPRD1B, GLCE, RBSN, STRIP1, CYTH1, PIGW, GGNBP2, NDUFS2, SVBP, MTIF2, KRTAP4-9, RPL7L1, FOSL2, SMURF2, EEFSEC, SMG1, TOR2A, NFYA, TAF3, GID8, KLF16, SNX6, IGSF3,
TUBD1, TRIO, ADORA1, DNAJB6, CYFIP1, SMARCC1, SAP130, RPL23A, UQCRB, ATP5MC2, OTUB1, ARID4B, MEIS1, MED23, SNX17, DRAP1, AK2, ALOX5, MRPL19, GTSE1, NOTCH3, GSTM3, RPL15, DICER1, DNAJC10,
RLIM, ZFC3H1, STARD7, PTP4A1, ANXA10, PIK3CA, RBPJ, CEP152, KMT2B, KISS1, ANKRD65, GRAP, CERS5, SMAD7, RBIS, CACNG2, NACA2, NBEAL1, GAB1, TM9SF2, TADA2A, CEPT1, DROSHA, LCE2C, HDLBP,
INTS15, RMI2, RAB7A, BTAF1, BECN1, SHC1, ELOVL4, SKAP2, FKBPL, UFM1, SUPT20H, KEAP1, ASCC3, CCDC93, RNF40, LIN9, SOX9, HAPSTR1, SPCS1, PNISR, MED7, MIB1, EIF4H, DIAPH1, KRTCAP2,
WDR73, ITGA3, ZC3H13, MTF2, ARHGAP8, MBNL1, TDP2, MRPL28, PPP6R3, POLR3G, ADAT3, IGF1R, VPS29, RFK, H3-4, RILP, TMEM165, NASP, KIF25, REV3L, COMMD6, EXT1, FOS, YAP1, POM121,
SMG8, BLM, RRN3, SPINK14, INTS4, TEDC2, GLRX5, RFC1, RTTN, METTL15, KPTN, ZCWPW2, RPRD2, UNC50, BARD1, YES1, CPNE5, TGIF1, CNOT10, BNIP3, CCDC22, ANKRD17, CYB5R4, POLR3D, HNRNPA1L2,
DLG5, TGFBR2, MED10, NDE1, TENT4B, GET1, ADSS2, RHOF, TAF1D, ACOT4, CEP55, CKAP2, FAM220A, FLII, PTK2, SLC35A1, COMMD2, KRTAP21-1, UBE2H, GAREM1, RAF1, TAF6L, EFR3A, APH1A, DENND1C,
TUBE1, NDUFB6, MRPL50, SPTLC2, EIF3L, TSC2, POU2F1, ITGB5, ZCCHC14, DYNC1LI2, FDX1, KCNJ9, SETD1B, ERCC6L, ATP5MK, RSPH9, LCE1B, SIX1, PROKR2, TNFSF13, EEF1A1, CETN3, UTP14A, CCP110, HNRNPD,
SDHAF2, ARPC2, GET4, EGR2, RSRC2, APCS, SLC22A10, ORC2, VPS39, SNRPD3, NFKBIE, MRPS27, DDRGK1, GRSF1, PARP11, ZNF143, RAB6A, SSR2, GATAD1, SLC33A1, SH3GL3, RRP36, NOA1, ANKRD49, MED19,
ARTN, NACC1, SHOC2
